GO term: nonfunctional rRNA decay
Species: Canis lupus familiaris
Database: Gene Ontology annotations
Description: An rRNA catabolic process that results in the targeted detection and degradation of aberrant rRNAs contained within translationally defective ribosomes, thereby acting as a quality-control system.
Identifier: GO:0070651
Parent terms: is a rRNA catabolic process
Aspect: biological process
Evidence codes: IEA electronic annotation

Genes annotated directly (2):
- RIOK3 (RIO kinase 3): involved in, IEA
- RNF10 (ring finger protein 10): involved in, IEA
